microRNA set: WP1423 Ganglio Sphingolipid Metabolism
Species: Homo sapiens
Database: miEAA, miRWalk Pathways mature

microRNAs (5):
- hsa-miR-125b-5p
- hsa-miR-132-3p
- hsa-miR-186-5p
- hsa-miR-335-5p
- hsa-miR-7-5p
